Organism: Homo sapiens
Source: DrugCentral

Targets (14):
- CA1 (carbonic anhydrase 1): pKi 7.252; enzyme
- CA12 (carbonic anhydrase 12): inhibitor; pKi 4.96; enzyme
- CA13 (carbonic anhydrase 13): pKi 6.37; enzyme
- CA14 (carbonic anhydrase 14): pKi 5.28; enzyme
- CA2 (carbonic anhydrase 2): pKi 6.99; enzyme
- CA4 (carbonic anhydrase 4): pKi 5.07; enzyme
- CA5A (carbonic anhydrase 5A): pKi 7.7; enzyme
- CA5B (carbonic anhydrase 5B): pKi 5.22; enzyme
- CA6 (carbonic anhydrase 6): pKi 7.05; enzyme
- CA7 (carbonic anhydrase 7): pKi 6.93; enzyme
- CA9 (carbonic anhydrase 9): pKi 8.301; enzyme
- CACNA1G (calcium voltage-gated channel subunit alpha1 G): ion channel
- MAOB (monoamine oxidase B): pKi 5.51; enzyme
- SCN1A (sodium voltage-gated channel alpha subunit 1): blocker; mechanism of action; ion channel

Compound: zonisamide
